Relations of Homo sapiens OSTC in MSigDB transcription factor motif sets, through Pathway Commons

OSTC has its expression controlled by EGR1; EGR2; EGR3; FOXO4; HNF4A; MAFG; NFE2L1; NRF1; SP1; ZIC1.